Organism: Candida dubliniensis CD36
Source: Gene Ontology annotations
Aspect: molecular function
Evidence codes: IEA electronic annotation

Genes annotated directly (2):
- CD36_13030 (ATP-dependent 3'-5' DNA helicase): enables, IEA
- RTF1 (Rtf1p): enables, IEA

GO term: bubble DNA binding
Binding to DNA segment that contains a bubble. A bubble occurs when DNA contains a region of unpaired, single-stranded DNA flanked on both sides by regions of paired, double-stranded DNA.
Identifier: GO:0000405
Parent terms: is a DNA secondary structure binding
